# protein localization to membrane (GO:0072657)

Organism: Homo sapiens
Source: miEAA, GO Annotations indirect mature

microRNAs (470):
hsa-let-7b-5p, hsa-miR-1-3p, hsa-miR-100-3p, hsa-miR-100-5p, hsa-miR-101-3p, hsa-miR-106a-3p, hsa-miR-107, hsa-miR-10b-3p, hsa-miR-1178-5p, hsa-miR-1193, hsa-miR-1200, hsa-miR-1207-5p, hsa-miR-1226-3p, hsa-miR-1227-3p, hsa-miR-1228-3p, hsa-miR-1229-3p, hsa-miR-122b-3p, hsa-miR-1233-5p, hsa-miR-1236-3p, hsa-miR-1236-5p, hsa-miR-1237-3p, hsa-miR-124-3p, hsa-miR-1248, hsa-miR-1258, hsa-miR-125a-3p,
hsa-miR-125b-2-3p, hsa-miR-1265, hsa-miR-1271-5p, hsa-miR-1277-5p, hsa-miR-128-3p, hsa-miR-1285-5p, hsa-miR-1286, hsa-miR-1287-5p, hsa-miR-129-5p, hsa-miR-1293, hsa-miR-1296-3p, hsa-miR-1303, hsa-miR-1321, hsa-miR-1324, hsa-miR-133a-5p, hsa-miR-137-3p, hsa-miR-138-5p, hsa-miR-141-5p, hsa-miR-142-3p, hsa-miR-148b-3p, hsa-miR-1537-5p, hsa-miR-15a-5p, hsa-miR-15b-3p, hsa-miR-15b-5p, hsa-miR-16-2-3p,
hsa-miR-16-5p, hsa-miR-17-5p, hsa-miR-181a-5p, hsa-miR-181b-5p, hsa-miR-181c-3p, hsa-miR-181c-5p, hsa-miR-181d-5p, hsa-miR-182-5p, hsa-miR-1827, hsa-miR-184, hsa-miR-185-5p, hsa-miR-186-5p, hsa-miR-188-3p, hsa-miR-18a-3p, hsa-miR-1908-5p, hsa-miR-1909-3p, hsa-miR-1910-3p, hsa-miR-192-3p, hsa-miR-193a-3p, hsa-miR-193b-3p, hsa-miR-195-3p, hsa-miR-195-5p, hsa-miR-196a-5p, hsa-miR-1972, hsa-miR-1976,
hsa-miR-200b-3p, hsa-miR-202-5p, hsa-miR-205-5p, hsa-miR-20a-5p, hsa-miR-21-3p, hsa-miR-21-5p, hsa-miR-2116-3p, hsa-miR-214-5p, hsa-miR-216a-3p, hsa-miR-216b-5p, hsa-miR-218-5p, hsa-miR-223-5p, hsa-miR-2277-3p, hsa-miR-2278, hsa-miR-2392, hsa-miR-24-3p, hsa-miR-2682-5p, hsa-miR-26b-5p, hsa-miR-27a-3p, hsa-miR-27b-3p, hsa-miR-296-5p, hsa-miR-297, hsa-miR-299-3p, hsa-miR-302f, hsa-miR-3064-3p,
hsa-miR-30a-5p, hsa-miR-30b-5p, hsa-miR-30c-5p, hsa-miR-3120-3p, hsa-miR-3123, hsa-miR-3125, hsa-miR-3131, hsa-miR-3135b, hsa-miR-3148, hsa-miR-3150b-3p, hsa-miR-3152-3p, hsa-miR-3153, hsa-miR-3154, hsa-miR-3162-5p, hsa-miR-3163, hsa-miR-3165, hsa-miR-3166, hsa-miR-3177-5p, hsa-miR-3185, hsa-miR-3187-3p, hsa-miR-3190-3p, hsa-miR-3190-5p, hsa-miR-3199, hsa-miR-3202, hsa-miR-329-3p,
hsa-miR-331-3p, hsa-miR-335-5p, hsa-miR-337-3p, hsa-miR-339-5p, hsa-miR-342-3p, hsa-miR-34a-5p, hsa-miR-34b-5p, hsa-miR-34c-5p, hsa-miR-3605-5p, hsa-miR-3609, hsa-miR-3612, hsa-miR-3616-3p, hsa-miR-3616-5p, hsa-miR-362-3p, hsa-miR-3622b-5p, hsa-miR-363-5p, hsa-miR-365a-5p, hsa-miR-365b-5p, hsa-miR-3672, hsa-miR-3681-3p, hsa-miR-369-3p, hsa-miR-374a-5p, hsa-miR-374b-5p, hsa-miR-379-3p, hsa-miR-381-3p,
hsa-miR-383-3p, hsa-miR-3914, hsa-miR-3916, hsa-miR-3919, hsa-miR-3925-5p, hsa-miR-3929, hsa-miR-3934-5p, hsa-miR-3977, hsa-miR-410-3p, hsa-miR-412-5p, hsa-miR-421, hsa-miR-423-3p, hsa-miR-425-5p, hsa-miR-4253, hsa-miR-4261, hsa-miR-4262, hsa-miR-4270, hsa-miR-4272, hsa-miR-4275, hsa-miR-4279, hsa-miR-4284, hsa-miR-4287, hsa-miR-4299, hsa-miR-4306, hsa-miR-4310,
hsa-miR-4311, hsa-miR-4324, hsa-miR-4327, hsa-miR-4421, hsa-miR-4423-3p, hsa-miR-4432, hsa-miR-4433a-3p, hsa-miR-4433a-5p, hsa-miR-4433b-5p, hsa-miR-4436a, hsa-miR-4436b-3p, hsa-miR-4441, hsa-miR-4447, hsa-miR-4456, hsa-miR-4457, hsa-miR-4460, hsa-miR-4469, hsa-miR-4472, hsa-miR-4476, hsa-miR-4478, hsa-miR-4483, hsa-miR-4491, hsa-miR-4496, hsa-miR-449a, hsa-miR-449b-5p,
hsa-miR-449c-5p, hsa-miR-4524a-3p, hsa-miR-4529-5p, hsa-miR-4531, hsa-miR-4533, hsa-miR-4632-5p, hsa-miR-4639-3p, hsa-miR-4644, hsa-miR-4645-5p, hsa-miR-4646-3p, hsa-miR-4648, hsa-miR-4649-3p, hsa-miR-4651, hsa-miR-4654, hsa-miR-4657, hsa-miR-4666a-5p, hsa-miR-4672, hsa-miR-4673, hsa-miR-4680-5p, hsa-miR-4685-3p, hsa-miR-4691-5p, hsa-miR-4695-5p, hsa-miR-4709-5p, hsa-miR-4722-3p, hsa-miR-4722-5p,
hsa-miR-4724-3p, hsa-miR-4727-3p, hsa-miR-4728-3p, hsa-miR-4736, hsa-miR-4739, hsa-miR-4740-3p, hsa-miR-4742-5p, hsa-miR-4747-5p, hsa-miR-4756-3p, hsa-miR-4756-5p, hsa-miR-4761-3p, hsa-miR-4762-5p, hsa-miR-4763-3p, hsa-miR-4764-5p, hsa-miR-4765, hsa-miR-4768-3p, hsa-miR-4769-5p, hsa-miR-4773, hsa-miR-4778-3p, hsa-miR-4780, hsa-miR-4784, hsa-miR-4793-5p, hsa-miR-4795-5p, hsa-miR-4797-5p, hsa-miR-484,
hsa-miR-485-5p, hsa-miR-493-5p, hsa-miR-4999-3p, hsa-miR-5000-3p, hsa-miR-5004-5p, hsa-miR-5007-5p, hsa-miR-5011-5p, hsa-miR-505-3p, hsa-miR-506-5p, hsa-miR-5089-5p, hsa-miR-511-3p, hsa-miR-513b-5p, hsa-miR-516a-3p, hsa-miR-516b-3p, hsa-miR-518a-5p, hsa-miR-5192, hsa-miR-5196-3p, hsa-miR-5196-5p, hsa-miR-5197-3p, hsa-miR-5197-5p, hsa-miR-520g-3p, hsa-miR-520h, hsa-miR-527, hsa-miR-539-5p, hsa-miR-544a,
hsa-miR-544b, hsa-miR-545-3p, hsa-miR-545-5p, hsa-miR-548a-5p, hsa-miR-548ab, hsa-miR-548ac, hsa-miR-548ad-5p, hsa-miR-548ae-3p, hsa-miR-548ae-5p, hsa-miR-548ah-3p, hsa-miR-548ah-5p, hsa-miR-548aj-3p, hsa-miR-548ak, hsa-miR-548am-3p, hsa-miR-548am-5p, hsa-miR-548an, hsa-miR-548ap-5p, hsa-miR-548aq-3p, hsa-miR-548aq-5p, hsa-miR-548ar-5p, hsa-miR-548as-5p, hsa-miR-548au-3p, hsa-miR-548au-5p, hsa-miR-548av-5p, hsa-miR-548aw,
hsa-miR-548ay-5p, hsa-miR-548b-5p, hsa-miR-548bb-3p, hsa-miR-548bb-5p, hsa-miR-548c-3p, hsa-miR-548c-5p, hsa-miR-548d-3p, hsa-miR-548d-5p, hsa-miR-548e-5p, hsa-miR-548h-3p, hsa-miR-548h-5p, hsa-miR-548i, hsa-miR-548j-3p, hsa-miR-548j-5p, hsa-miR-548k, hsa-miR-548l, hsa-miR-548n, hsa-miR-548o-5p, hsa-miR-548p, hsa-miR-548w, hsa-miR-548x-3p, hsa-miR-548y, hsa-miR-548z, hsa-miR-552-3p, hsa-miR-5584-5p,
hsa-miR-5586-3p, hsa-miR-5588-5p, hsa-miR-559, hsa-miR-567, hsa-miR-5681a, hsa-miR-5692b, hsa-miR-5692c, hsa-miR-5699-3p, hsa-miR-573, hsa-miR-574-5p, hsa-miR-582-5p, hsa-miR-583, hsa-miR-6077, hsa-miR-608, hsa-miR-611, hsa-miR-6124, hsa-miR-6131, hsa-miR-6132, hsa-miR-615-3p, hsa-miR-619-5p, hsa-miR-623, hsa-miR-650, hsa-miR-6504-3p, hsa-miR-6506-5p, hsa-miR-6510-5p,
hsa-miR-6511a-5p, hsa-miR-6512-5p, hsa-miR-6514-3p, hsa-miR-6516-3p, hsa-miR-653-3p, hsa-miR-655-5p, hsa-miR-656-3p, hsa-miR-660-3p, hsa-miR-663a, hsa-miR-665, hsa-miR-6721-5p, hsa-miR-6722-3p, hsa-miR-6724-5p, hsa-miR-6727-3p, hsa-miR-6731-5p, hsa-miR-6733-5p, hsa-miR-6735-5p, hsa-miR-6739-5p, hsa-miR-6745, hsa-miR-6747-3p, hsa-miR-6748-3p, hsa-miR-6749-3p, hsa-miR-6750-5p, hsa-miR-6751-5p, hsa-miR-6752-5p,
hsa-miR-6754-5p, hsa-miR-6758-5p, hsa-miR-6760-5p, hsa-miR-6768-5p, hsa-miR-6773-3p, hsa-miR-6773-5p, hsa-miR-6778-3p, hsa-miR-6778-5p, hsa-miR-6780b-3p, hsa-miR-6787-5p, hsa-miR-6791-3p, hsa-miR-6792-3p, hsa-miR-6794-3p, hsa-miR-6801-3p, hsa-miR-6801-5p, hsa-miR-6803-5p, hsa-miR-6808-5p, hsa-miR-6809-5p, hsa-miR-6810-3p, hsa-miR-6811-3p, hsa-miR-6815-3p, hsa-miR-6822-5p, hsa-miR-6825-5p, hsa-miR-6828-5p, hsa-miR-6829-3p,
hsa-miR-6834-3p, hsa-miR-6835-5p, hsa-miR-6836-5p, hsa-miR-6840-3p, hsa-miR-6841-3p, hsa-miR-6842-5p, hsa-miR-6847-3p, hsa-miR-6854-3p, hsa-miR-6856-5p, hsa-miR-6859-5p, hsa-miR-6862-5p, hsa-miR-6864-3p, hsa-miR-6867-3p, hsa-miR-6867-5p, hsa-miR-6868-3p, hsa-miR-6869-5p, hsa-miR-6876-5p, hsa-miR-6879-3p, hsa-miR-6879-5p, hsa-miR-6880-5p, hsa-miR-6882-3p, hsa-miR-6893-5p, hsa-miR-6894-5p, hsa-miR-7-5p, hsa-miR-7106-5p,
hsa-miR-7110-5p, hsa-miR-7113-3p, hsa-miR-7150, hsa-miR-7152-5p, hsa-miR-7154-3p, hsa-miR-7157-5p, hsa-miR-7159-5p, hsa-miR-7160-5p, hsa-miR-7162-5p, hsa-miR-744-5p, hsa-miR-7515, hsa-miR-759, hsa-miR-764, hsa-miR-765, hsa-miR-766-5p, hsa-miR-7703, hsa-miR-7843-5p, hsa-miR-7845-5p, hsa-miR-7847-3p, hsa-miR-7849-3p, hsa-miR-7977, hsa-miR-8052, hsa-miR-8054, hsa-miR-8055, hsa-miR-8060,
hsa-miR-8062, hsa-miR-8064, hsa-miR-8071, hsa-miR-8083, hsa-miR-8084, hsa-miR-8085, hsa-miR-8485, hsa-miR-873-5p, hsa-miR-877-3p, hsa-miR-877-5p, hsa-miR-889-3p, hsa-miR-9-3p, hsa-miR-922, hsa-miR-92a-3p, hsa-miR-92b-3p, hsa-miR-936, hsa-miR-940, hsa-miR-943, hsa-miR-9500, hsa-miR-96-5p
